Ramsay Hunt Paralysis Syndrome
Homo sapiens, DisGeNET, all sources

UMLS: C0242423
Class: Disease or Syndrome

Score 0.3 or more (28):
PARP1 ALDH1A1 ATP1A3 DCTN1 DDC DRD2 GBA1 GDNF GSR MAPT NGF PRKN PDYN PNOC POLG PRKCD PRL SLC18A2 SNCA TH PRKRA ALDH1A2 PARK7 ATP13A2 HTRA2
SLC30A10 PINK1 LRRK2
